Regulator: GTF2F1 (general transcription factor IIF subunit 1)
Species: Homo sapiens
Database: RegNetwork

Targets (145):
- ABL1 (ABL proto-oncogene 1, non-receptor tyrosine kinase)
- AIF1L (allograft inflammatory factor 1 like)
- ANKRD30BL (ankyrin repeat domain 30B like)
- AR (androgen receptor)
- ASPSCR1 (ASPSCR1 tether for SLC2A4, UBX domain containing)
- ATF7IP (activating transcription factor 7 interacting protein)
- BCR (BCR activator of RhoGEF and GTPase)
- BGLAP (bone gamma-carboxyglutamate protein)
- C12orf57 (chromosome 12 open reading frame 57)
- CCDC116 (coiled-coil domain containing 116)
- CD55 (CD55 molecule (Cromer blood group))
- CD7 (CD7 molecule)
- CTCFL (CCCTC-binding factor like)
- CTDP1 (CTD phosphatase 1)
- CTDSP1 (CTD small phosphatase 1)
- DDIT4 (DNA damage inducible transcript 4)
- DLK1 (delta like non-canonical Notch ligand 1)
- EBI3 (Epstein-Barr virus induced 3)
- EIF4A2 (eukaryotic translation initiation factor 4A2)
- ETFB (electron transfer flavoprotein subunit beta)
- FADS3 (fatty acid desaturase 3)
- FBXW4P1 (F-box and WD repeat domain containing 4 pseudogene 1)
- FEZ1 (fasciculation and elongation protein zeta 1)
- FIBCD1 (fibrinogen C domain containing 1)
- FNBP4 (formin binding protein 4)
- GBA1LP (glucosylceramidase beta 1 like, pseudogene)
- GNAZ (G protein subunit alpha z)
- GP1BB (glycoprotein Ib platelet subunit beta)
- GPRC5A (G protein-coupled receptor class C group 5 member A)
- GTF2A1 (general transcription factor IIA subunit 1)
- GTF2B (general transcription factor IIB)
- GTF2E2 (general transcription factor IIE subunit 2)
- GTF2F2 (general transcription factor IIF subunit 2)
- H1-2 (H1.2 linker histone, cluster member)
- H1-4 (H1.4 linker histone, cluster member)
- H2AC11 (H2A clustered histone 11)
- H2AC12 (H2A clustered histone 12)
- H2AC13 (H2A clustered histone 13)
- H2AC17 (H2A clustered histone 17)
- H2AC20 (H2A clustered histone 20)
- H2AC21 (H2A clustered histone 21)
- H2AC4 (H2A clustered histone 4)
- H2AC6 (H2A clustered histone 6)
- H2AC7 (H2A clustered histone 7)
- H2AC8 (H2A clustered histone 8)
- H2BC11 (H2B clustered histone 11)
- H2BC12 (H2B clustered histone 12)
- H2BC13 (H2B clustered histone 13)
- H2BC17 (H2B clustered histone 17)
- H2BC21 (H2B clustered histone 21)
- H2BC4 (H2B clustered histone 4)
- H2BC5 (H2B clustered histone 5)
- H2BC7 (H2B clustered histone 7)
- H2BC8 (H2B clustered histone 8)
- H3C1 (H3 clustered histone 1)
- H3C2 (H3 clustered histone 2)
- H3C4 (H3 clustered histone 4)
- H4C2 (H4 clustered histone 2)
- H4C3 (H4 clustered histone 3)
- H4C5 (H4 clustered histone 5)
- H4C9 (H4 clustered histone 9)
- HNRNPA1 (heterogeneous nuclear ribonucleoprotein A1)
- HNRNPA1P10 (heterogeneous nuclear ribonucleoprotein A1 pseudogene 10)
- HNRNPR (heterogeneous nuclear ribonucleoprotein R)
- HSPA1B (heat shock protein family A (Hsp70) member 1B)
- HSPA5 (heat shock protein family A (Hsp70) member 5)
- ID1 (inhibitor of DNA binding 1)
- IRF8 (interferon regulatory factor 8)
- ITPR1 (inositol 1,4,5-trisphosphate receptor type 1)
- LINC00910 (long independently transcribed non-coding RNA 910)
- LRSAM1 (leucine rich repeat and sterile alpha motif containing 1)
- LY86 (lymphocyte antigen 86)
- LZTR1 (leucine zipper like post translational regulator 1)
- MAGEC1 (MAGE family member C1)
- MALAT1 (metastasis associated lung adenocarcinoma transcript 1)
- MAPK1 (mitogen-activated protein kinase 1)
- MEIOB (meiosis specific with OB-fold)
- MRPL40 (mitochondrial ribosomal protein L40)
- MSX2 (msh homeobox 2)
- MYC (MYC proto-oncogene, bHLH transcription factor)
- NBPF1 (NBPF member 1)
- NEAT1 (nuclear paraspeckle assembly transcript 1)
- NLE1 (notchless homolog 1)
- NOTUM (notum, palmitoleoyl-protein carboxylesterase)
- NUP214 (nucleoporin 214)
- PALS2 (protein associated with LIN7 2, MAGUK p55 family member)
- PDE4DIP (phosphodiesterase 4D interacting protein)
- PI4KA (phosphatidylinositol 4-kinase alpha)
- PLCG2 (phospholipase C gamma 2)
- PMF1 (polyamine modulated factor 1)
- PPIL2 (peptidylprolyl isomerase like 2)
- PRAME (PRAME nuclear receptor transcriptional regulator)
- PRAME-AS (PRAME antisense RNA)
- PSMC2 (proteasome 26S subunit, ATPase 2)
- PTN (pleiotrophin)
- QRFP (pyroglutamylated RFamide peptide)
- RAB36 (RAB36, member RAS oncogene family)
- RAB3IL1 (RAB3A interacting protein like 1)
- RANBP1 (RAN binding protein 1)
- RCC1 (regulator of chromosome condensation 1)
- RNU11 (RNA, U11 small nuclear)
- RNU12 (RNA, U12 small nuclear)
- RNU4ATAC (RNA, U4atac small nuclear)
- ROCK1P1 (Rho associated coiled-coil containing protein kinase 1 pseudogene 1)
- RPL12 (ribosomal protein L12)
- RPL37 (ribosomal protein L37)
- RPLP1 (ribosomal protein lateral stalk subunit P1)
- RSPH14 (radial spoke head 14 homolog)
- SAMSN1 (SAM domain, SH3 domain and nuclear localization signals 1)
- SCN8A (sodium voltage-gated channel alpha subunit 8)
- SDF2L1 (stromal cell derived factor 2 like 1)
- SLC3A2 (solute carrier family 3 member 2)
- SLC4A8 (solute carrier family 4 member 8)
- SNAP29 (synaptosome associated protein 29)
- SNHG1 (small nucleolar RNA host gene 1)
- SNHG12 (small nucleolar RNA host gene 12)
- SNHG3 (small nucleolar RNA host gene 3)
- SNHG32 (small nucleolar RNA host gene 32)
- SNORD12C (small nucleolar RNA, C/D box 12C)
- SNORD48 (small nucleolar RNA, C/D box 48)
- SPDL1 (spindle apparatus coiled-coil protein 1)
- SRF (serum response factor)
- STX5 (syntaxin 5)
- TAF1 (TATA-box binding protein associated factor 1)
- TAF12 (TATA-box binding protein associated factor 12)
- TARS1 (threonyl-tRNA synthetase 1)
- THAP7 (THAP domain containing 7)
- THAP7-AS1 (THAP7 antisense RNA 1)
- TKFC (triokinase and FMN cyclase)
- TM4SF1 (transmembrane 4 L six family member 1)
- TOP3B (DNA topoisomerase III beta)
- TRMT2A (tRNA methyltransferase 2A)
- TUBB4B (tubulin beta 4B class IVb)
- TUBGCP2 (tubulin gamma complex component 2)
- UBASH3A (ubiquitin associated and SH3 domain containing A)
- UNC45B (unc-45 myosin chaperone B)
- WDR74 (WD repeat domain 74)
- YDJC (YdjC chitooligosaccharide deacetylase homolog)
- YPEL1 (yippee like 1)
- ZFAS1 (ZNFX1 antisense RNA 1)
- ZNF280A (zinc finger protein 280A)
- ZNF280B (zinc finger protein 280B)
- ZNF595 (zinc finger protein 595)
- ZNF718 (zinc finger protein 718)
- ZNFX1 (zinc finger NFX1-type containing 1)
